GO term: negative regulation of rDNA heterochromatin formation
Species: Mus musculus
Database: Gene Ontology annotations
Description: Any process that decreases the rate, frequency, or extent of ribosomal DNA heterochromatin formation.
Identifier: GO:0061188
Synonyms: negative regulation of ribosomal DNA heterochromatin assembly; negative regulation of ribosomal DNA heterochromatin formation
Parent terms: is a negative regulation of heterochromatin formation; is a regulation of rDNA heterochromatin formation
Regulates: negatively regulates rDNA heterochromatin formation
Aspect: biological process
Evidence codes: IEA electronic annotation; ISO sequence orthology; ISS sequence or structural similarity

Genes annotated directly (2):
- Phf2 (PHD finger protein 2): involved in, ISS; IEA; ISO
- Phf8 (PHD finger protein 8): involved in, ISS; IEA; ISO
